Organism: Homo sapiens
Source: miEAA, miRTarBase mature

microRNAs (3):
- hsa-miR-452-5p
- hsa-miR-155-3p
- hsa-miR-26b-5p

microRNA set: IL3
